Organism: Homo sapiens
Source: Human Phenotype Ontology gene annotations

Genes with this phenotype in their diseases (1):
- TRIO (trio Rho guanine nucleotide exchange factor): Micrognathia-recurrent infections-behavioral abnormalities-mild intellectual disability syndrome (ORPHA:476126, occasional)

Further genes annotated to more specific terms (8):
FANCD2, FGFR2, FIG4, LMBR1, SHH, TBX5, VAC14, XRCC2

Phenotype: Partial absence of thumb
The absence of a phalangeal segment of a thumb.
Identifier: HP:0009659
Parent terms: is a Aplasia/Hypoplasia of the thumb; is a Aplasia/Hypoplasia of the phalanges of the thumb
Child terms with annotated genes: Absent proximal phalanx of thumb (1); Aplasia of the 1st metacarpal (8)
